Pathway: Enalapril Action Pathway
Species: Mus musculus
Database: SMPDB, Enrichment Map gene sets
Identifier: SMP0000148
Note: members projected from human orthologs

Genes (2):
- Ace (angiotensin I converting enzyme)
- Agt (angiotensinogen)
